PMC6537414 F6
Homo sapiens, Enrichr library PFOCR Pathways 2023

Study: PMC6537414
Set type: genes read from a pathway figure of a published paper
Resource: https://pfocr.wikipathways.org/

Genes (35):
- PIM1 (Pim-1 proto-oncogene, serine/threonine kinase)
- IL4R (interleukin 4 receptor)
- PTPN11 (protein tyrosine phosphatase non-receptor type 11)
- PRLR (prolactin receptor)
- JAK1 (Janus kinase 1)
- SOCS3 (suppressor of cytokine signaling 3)
- CISH (cytokine inducible SH2 containing protein)
- AKT1 (AKT serine/threonine kinase 1)
- ERBB2 (erb-b2 receptor tyrosine kinase 2)
- PIK3R1 (phosphoinositide-3-kinase regulatory subunit 1)
- MCL1 (MCL1 apoptosis regulator, BCL2 family member)
- GRB2 (growth factor receptor bound protein 2)
- STAM (signal transducing adaptor molecule)
- RAF1 (Raf-1 proto-oncogene, serine/threonine kinase)
- EGFR (epidermal growth factor receptor)
- STAT3 (signal transducer and activator of transcription 3)
- MYC (MYC proto-oncogene, bHLH transcription factor)
- HRAS (HRas proto-oncogene, GTPase)
- BCL2L1 (BCL2 like 1)
- PTPN6 (protein tyrosine phosphatase non-receptor type 6)
- EP300 (EP300 lysine acetyltransferase)
- IL2RG (interleukin 2 receptor subunit gamma)
- GFAP (glial fibrillary acidic protein)
- IL6ST (interleukin 6 cytokine family signal transducer)
- MTOR (mechanistic target of rapamycin kinase)
- PIAS1 (protein inhibitor of activated STAT 1)
- IL2RB (interleukin 2 receptor subunit beta)
- JAK2 (Janus kinase 2)
- GHR (growth hormone receptor)
- STAT2 (signal transducer and activator of transcription 2)
- CSF3R (colony stimulating factor 3 receptor)
- STAT1 (signal transducer and activator of transcription 1)
- PTPN2 (protein tyrosine phosphatase non-receptor type 2)
- BCL2 (BCL2 apoptosis regulator)
- CDKN1A (cyclin dependent kinase inhibitor 1A)
